# MP:0002452 abnormal professional antigen presenting cell physiology

Organism: Mus musculus
Source: Enrichr library MGI Mammalian Phenotype 2017
Set type: genes associated with a phenotype

Genes (12):
- Npy1r (neuropeptide Y receptor Y1)
- Cmklr1 (chemerin chemokine-like receptor 1)
- Ptx3 (pentraxin related gene)
- Bcl6 (B cell leukemia/lymphoma 6)
- Cd74 (CD74 antigen (invariant polypeptide of major histocompatibility complex, class II antigen-associated))
- Rel (Rel proto-oncogene, NFKB subunit)
- Ifi30 (interferon gamma inducible protein 30)
- Crh (corticotropin releasing hormone)
- Nfkb1 (nuclear factor of kappa light polypeptide gene enhancer in B cells 1, p105)
- Ctss (cathepsin S)
- Muc5b (mucin 5, subtype B, tracheobronchial)
- Cd200r1 (CD200 receptor 1)
